Organism: Sus scrofa
Source: Gene Ontology annotations
Aspect: biological process
Evidence codes: IBA biological aspect of ancestor; IEA electronic annotation

Genes annotated directly (2):
- UGP2 (UDP-glucose pyrophosphorylase 2): involved in, IEA; IBA
- GALT (galactose-1-phosphate uridylyltransferase): involved in, IEA

Further genes annotated to more specific terms (2):
- UGGT1 (UDP-glucose glycoprotein glucosyltransferase 1)
- UGGT2 (UDP-glucose glycoprotein glucosyltransferase 2)

GO term: UDP-alpha-D-glucose metabolic process
The chemical reactions and pathways involving UDP-alpha-D-glucose, a substance composed of alpha-D-glucose in glycosidic linkage with uridine diphosphate.
Identifier: GO:0006011
Synonyms: UDP-glucose metabolism
Parent terms: is a nucleotide-sugar metabolic process
Child terms with annotated genes: UDP-glucosylation (2)
